# ABprpaappa

Organism: Caenorhabditis elegans
Source: WormBase anatomy annotations

embryonic cell

Genes expressed here (5):
- elt-6 (Transcription factor elt-6): WBPaper00040986; WBPaper00004833
- hcp-3 (Histone H3-like centromeric protein hcp-3): uncertain, WBPaper00005281
- ten-1 (EGF-like domain-containing protein;Teneurin-1;Tox-GHH domain-containing protein): WBPaper00025239
- egl-18 (Putative transcription factor egl-18): WBPaper00004833 | enriched, WBPaper00061340
- nhr-2 (Nuclear hormone receptor family member nhr-2): uncertain, WBPaper00002779

Genes expressed here: WBPaper00040986 (5):
cdc-5L, F21D5.9, fkh-4, myrf-2, R144.3

Genes expressed here: enriched, WBPaper00061340 (297):
C54F6.3, fbxc-39, arrd-1, egl-46, hlh-3, ccb-2, Y47D3A.1, R11G1.2, sdz-14, str-81, Y41D4A.3, mcm-7, rep-1, npp-4, C07D10.5, zig-4, div-1, tcl-2, let-504, F54B11.5, smu-2, Y47H9C.8, T04D1.2, fbxb-10, R04A9.9,
F36H5.13, cyh-1, Y46G5A.8, smrc-1, R04E5.9, fbxb-60, dnc-5, kin-10, ZC21.10, C08F1.6, Y17G9B.2, C03D6.9, C40A11.6, trx-1, W10D9.1, fbxb-8, gcna-1, Y75B8A.18, pcaf-1, erg-28, Y76B12C.4, H20J04.6, bra-1, adah-1, gem-4,
Y51H4A.1, ntl-9, psf-2, polk-1, arp-6, mix-1, hmg-1.2, sas-1, W04A8.1, vab-2, F01F1.11, inx-2, ttc-5, rad-50, let-418, F45E4.6, del-4, F56A8.4, fbxb-35, fbxb-15, C36B1.14, F57A8.1, F52E10.4, cutl-20, Y53G8AR.6,
C06E7.4, Y17G9B.11, Y47G6A.31, phf-10, knl-2, C40A11.4, jmjd-3.2, hlh-14, hsr-9, magi-1, cdt-1, sax-7, F21D9.11, fbxc-25, F26F4.8, fbxc-40, fbxc-19, mzt-1, sdz-26, cdk-1, parp-2, sto-1, AH9.3, fbxc-51, ZK930.6,
ska-3, T05H4.11, sld-5, dph-1, cav-1, C50F4.6, lron-11, unc-75, fbxb-115, hmg-1.1, fbxb-65, ztf-18, duxl-1, fbxb-88, bath-38, C24H12.1, air-2, rmh-2, rba-1, swsn-4, set-2, wdr-37, T28A11.22, hil-3, C04A11.2,
ccep-135, F15A4.2, smu-1, npp-16, cec-5, sgo-1, pri-2, T24C4.2, fbxb-100, gex-2, sas-5, Y46H3C.5, F55C9.15, T28B8.1, ttx-1, dhhc-6, snu-66, cutl-29, F54E7.9, flh-3, Y71F9AL.6, che-10, K01A6.5, C02F5.13, F28H1.1,
C06E1.1, bed-2, F31E3.6, memi-2, cog-1, mig-10, R166.3, fbxc-20, pnk-4, Y45G5AM.5, C40A11.3, C01A2.1, bmk-1, M01D1.12, C08F1.11, cest-34, chaf-1, lgl-1, K02B12.2, icpp-55, sfxn-1.5, spe-29, eva-1, fbxb-77, srt-63,
T01B10.5, C08F1.10, acs-4, Y45G5AM.7, his-72, T16A1.10, C40A11.2, bub-3, F40G9.6, dgn-1, sft-1, wrm-1, C46C11.4, htz-1, C34C12.2, F40G9.15, kle-2, fbxb-45, EEED8.15, F34D6.1, fbxl-2, npp-26, Y46G5A.7, pqn-65, syx-17,
rga-4, mog-4, F18G5.6, mom-4, ins-2, rsa-2, snrp-40.1, nop-1, fbxb-85, Y71F9AL.7, F48E3.6, C02B10.3, fbxb-44, M03C11.3, enee-1, his-24, H14E04.2, ces-1, lin-53, fbxb-37, F22G12.3, ctf-18, exc-4, cpf-1, B0041.8,
ctf-8, ltd-1, smc-4, T27A1.2, hil-2, kbp-2, H06I04.5, M01E11.1, mrp-8, T22B7.4, lido-7, dyla-1, ztf-11, spe-9, sap-49, brd-1, atz-1, Y94H6A.3, fbxb-66, met-1, eor-1, T22C8.3, skr-21, C28G1.2, pif-1,
T23H2.3, math-34, sulp-2, pgp-1, Y39G8B.2, F39F10.4, C24H12.2, csc-1, T04H1.5, C03C10.5, hrpa-1, crb-1, Y37E3.30, F22E5.20, spdl-1, F23F1.10, F36H5.8, cyb-1, F41G4.7, suf-1, ZK973.11, ins-3, npp-2, ugt-50, rnr-2,
T02E9.5, C43D7.8, ced-3, pbrm-1, K11G9.5, Y44E3A.1, efhd-1, citk-1, ver-3, Y58A7A.5, hcp-4, ncbp-2, sas-6, Y27F2A.8, swsn-9, asp-4, smrn-1, T25D10.4, Y51H7C.15, mfap-1, ncam-1, cya-1

Identifier: WBbt:0005940
Parent terms: is a embryonic cell
